Organism: Drosophila melanogaster
Source: FlyEnrichr library GO Biological Process GeneRIF Predicted zscore
Set type: genes predicted for the term from their co-expression with genes already linked to it

Genes (81):
achi alphaSnap Aplip1 Arp1 Arp10 AstC-R2 Atf-2 ATP8B beta4GalT7 Ccdc56 Cdk5 CG5961 CG7484 cmpy Cog7 Cp110 Ddx1 Den1 DENR Diap2 DJ-1alpha dj-1beta Fer2 Fsn GABPI
Hs3st-B ICA69 IP3K1 jeb jet kat-60L1 Klp64D loqs miple1 mrn mRpL12 mRpL34 mtm mtsh Mul1 Ntf-2r Nup44A park Pcmt Pmi PolG2 Prosalpha4T1 Prx4 RabX4 Rbsn-5
rho-7 robl Sac1 Scgbeta sds22 Sec5 Shc Sidpn Sirt2 Sirt4 Snap29 Strip Synj Syt4 Tace tilB TM9SF4 tow Trap1 trsn twf Uba3 Ubi-p63E Uch Ufd1
Vhl vis Vps2 wash Wwox YME1L

Gene list: mitochondrial fusion (GO:0008053)
